# GOBP_CELLULAR_RESPONSE_TO_HIGH_DENSITY_LIPOPROTEIN_PARTICLE_STIMULUS

Organism: Mus musculus
Source: MSigDB 2026.2.Mm, GO biological process

cellular response to high density lipoprotein particle stimulus

Members (5):
- Abcg1 (ATP binding cassette subfamily G member 1)
- Ccl2 (C-C motif chemokine ligand 2)
- Scarb1 (scavenger receptor class B, member 1)
- Adam17 (a disintegrin and metallopeptidase domain 17)
- Abcg4 (ATP binding cassette subfamily G member 4)

Exact source: GO:0071403
